mast cell neoplasm
Homo sapiens, Harmonizome dataset DISEASES Text-mining Gene-Disease Association Evidence Scores

A hematologic cancer that has_material_basis_in mast cells. (Human Disease Ontology, DOID_3664)

Set type: disease
Association: gene-disease associations from automated text-mining of biomedical literature
Measurement: association by text-mining

Genes (170):
ZNF185, HDC, GCNT4, GCNT1, GCNT2, TPH1, CMA1, ISM1, IL2, SNHG12, MMP10, GFUS, KIT, FBXO31, THY1, FBXO21, HLA-B, STK16, NDST3, CTRL, NDST1, RBSN, NDST2, HS3ST1, GLCE,
PLA2G2D, CD4, PSMC5, PSMC4, PLA2G1B, MTSS1, PLA2G4A, PTGIR, CD276, SERPINC1, CPA3, KITLG, PRF1, NDUFC2, F2R, ENPP3, DHDH, CTSC, PTGDS, TPP2, LYZ, H2AC20, H2AC19, H2AC18, MIXL1,
PLA2G2A, CD84, UCKL1, TNFSF9, UCK1, GZMH, CCDC34, TNF, MVD, FN1, RBPJ, UCK2, WRNIP1, HDLBP, STK3, PSMD4, ICAM1, CCNC, MYO1G, HAL, CD28, SGPL1, PTBP2, DMRT1, ATP6V0A1,
FCGR1A, PDYN, MSRA, LPO, STK26, CD40, SRGN, VIT, MUC4, TET2, SCD, SPN, FIP1L1, PALLD, CD80, AOC3, CTCFL, CD86, MT2A, SLAMF1, TMBIM4, HSD17B10, BAGE2, SCGB1A1, GSTM2,
HOXB13, CD58, TMPO, CD68, HPSE, CTLA4, DDC, PDGFRA, SERPINA5, MSR1, SEMG1, HEXD, CALM3, CALM2, FASLG, ITK, CALM1, TNFRSF8, GJA4, NAGA, QDPR, DHPS, PPARGC1B, PTGER4, TAC1,
PTBP1, TRAC, AHCY, PROP1, ICAM2, CD34, F12, IFNG, AGA, TFAP2A, UBA52, PTGDR, PLG, FADS2, CD48, CD200, AMY2A, SERPINA1, CD2, NT5E, GZMA, ADK, CSN1S1, ATP11A, ECE1,
PRSS21, CILK1, PSMC6, POMC, RICTOR, HAND1, TPMT, PGRMC1, MGAM, CLU, CD9, CD63, ANK1, ERAS, SERPING1, CD6, BMP2, DNAH8, CD69, CYP2E1
